# tRNA (guanine(6)-N2)-methyltransferase activity

Organism: Sus scrofa
Source: Gene Ontology annotations
Aspect: molecular function
Evidence codes: IEA electronic annotation

Catalysis of the reaction: guanosine(6) in tRNA + S-adenosyl-L-methionine = H+ + N(2)-methylguanosine(6) in tRNA + S-adenosyl-L-homocysteine.

Genes annotated directly (1):
- THUMPD3 (THUMP domain containing 3): enables, IEA

Identifier: GO:0160117
Synonyms: m(2)G6 methyltransferase; methyltransferase Trm14
Parent terms: is a N-methyltransferase activity; is a tRNA (guanine) methyltransferase activity
